Organism: Homo sapiens
Source: DSigDB
Evidence: PubChem bioassay activity

Targets (6):
- HTR1A (5-hydroxytryptamine receptor 1A)
- AHR (aryl hydrocarbon receptor): Potency 13.3332 uM; AhR Potency (uM) 21.9584 uM
- HTR1D (5-hydroxytryptamine receptor 1D)
- HTR1B (5-hydroxytryptamine receptor 1B)
- HTR1E (5-hydroxytryptamine receptor 1E)
- HTR2A (5-hydroxytryptamine receptor 2A)

Compound: Asenapine
